Relations of Homo sapiens ZNF195 in curated interaction databases, through Pathway Commons

ZNF195 interacts with ASB4 (BioGRID) [PMID 33961781]; BAG2 (BioGRID) [PMID 33961781]; C6orf141 (IntAct/BioGRID) [PMID 28514442, 33961781]; C9orf163 (BioGRID) [PMID 33961781]; CBX5 (IntAct/BioGRID) [PMID 20562864]; CFAP184 (BioGRID) [PMID 33961781]; CRYBA4 (BioGRID) [PMID 33961781]; CRYBB3 (BioGRID) [PMID 33961781]; CUL3 (BioGRID) [PMID 35563538]; DRC3 (BioGRID) [PMID 33961781]; EDN3 (BioGRID) [PMID 33961781]; F9 (BioGRID) [PMID 33961781]; FBLN5 (BioGRID) [PMID 33961781]; HERC2P9 (BioGRID) [PMID 33961781]; HES6 (BioGRID) [PMID 33961781]; HSPB8 (BioGRID) [PMID 33961781]; IL13RA2 (IntAct/BioGRID) [PMID 28514442, 33961781]; INF2 (BioGRID) [PMID 33961781]; KRT2 (BioGRID) [PMID 33961781]; KRT38 (BioGRID) [PMID 33961781]; L3MBTL1 (IntAct/BioGRID) [PMID 28514442, 33961781]; LMNA (BioGRID) [PMID 33961781]; LOXL4 (BioGRID) [PMID 33961781]; LYPD4 (BioGRID) [PMID 33961781]; LYPD6B (BioGRID) [PMID 33961781].
ZNF195 interacts with MAGEA9 (BioGRID) [PMID 33961781]; MAGEA9B (BioGRID) [PMID 33961781]; MAP3K20 (BioGRID) [PMID 33961781]; MELTF (BioGRID) [PMID 33961781]; NAAA (BioGRID) [PMID 33961781]; NOL4 (BioGRID) [PMID 33961781]; P4HA2 (IntAct/BioGRID) [PMID 28514442]; PCBD1 (IntAct/BioGRID) [PMID 20211142]; PELI3 (BioGRID) [PMID 33961781]; RFPL4B (IntAct/BioGRID) [PMID 26186194, 28514442, 33961781]; RPL15 (BioGRID) [PMID 33961781]; SENP3 (BioGRID) [PMID 33961781]; SIRT6 (BioGRID) [PMID 33961781]; SKP2 (BioGRID) [PMID 33961781]; SPANXN2 (BioGRID) [PMID 33961781]; SULT1C4 (BioGRID) [PMID 33961781]; TAF1 (BIND) [PMID 12808131]; TEX19 (BioGRID) [PMID 33961781]; THSD4 (IntAct/BioGRID) [PMID 28514442, 33961781]; TIMM50 (BioGRID) [PMID 33961781]; TRIM28 (IntAct/BioGRID) [PMID 28514442, 29955894, 33961781, 35271311]; TRIM52 (BioGRID) [PMID 33961781]; UPP1 (BioGRID) [PMID 33961781]; ZNF333 (BioGRID) [PMID 33961781]; ZNF383 (BioGRID) [PMID 33961781].
ZNF195 interacts with ZNF418 (BioGRID) [PMID 33961781]; ZNF44 (BioGRID) [PMID 33961781]; ZNF460 (BioGRID) [PMID 33961781]; ZNF484 (BioGRID) [PMID 33961781]; ZNF677 (BioGRID) [PMID 33961781]; ZNF695 (BioGRID) [PMID 33961781]; ZNF718 (BioGRID) [PMID 33961781]; ZNF764 (BioGRID) [PMID 33961781].